3'-UTR-mediated mRNA destabilization
Gallus gallus, Gene Ontology annotations

An mRNA destabilization process in which one or more RNA-binding proteins associate with the 3'-untranslated region (UTR) of an mRNA.

Identifier: GO:0061158
Parent terms: is a mRNA destabilization
Aspect: biological process
Evidence codes: IBA biological aspect of ancestor; IEA electronic annotation; ISS sequence or structural similarity

Genes annotated directly (8):
- ZC3H12A (zinc finger CCCH-type containing 12A): involved in, IBA; IEA
- RBM24 (RNA binding motif protein 24): involved in, ISS
- MOV10 (Mov10 RISC complex RNA helicase): involved in, IEA; ISS
- ZC3H12B (zinc finger CCCH-type containing 12B): involved in, IBA
- PLEKHN1 (pleckstrin homology domain containing, family N member 1): involved in, IBA; IEA
- KHSRP (KH-type splicing regulatory protein): involved in, ISS
- ZC3H12D (zinc finger CCCH-type containing 12D): involved in, IBA
- ZC3H12C (zinc finger CCCH-type containing 12C): involved in, IBA

Genes annotated directly: involved in, IEA (9):
TRIM71 DND1 RC3H1 ZFP36L1 CPEB3 TARDBP UPF1 DHX36 ZFP36L2
